Organism: Canis lupus familiaris
Source: Gene Ontology annotations
Aspect: biological process
Evidence codes: IEA electronic annotation

Genes annotated directly: involved in, IEA (4):
MAP3K11, CCNA2, NPAT, HINFP

Further genes annotated to more specific terms (48):
CDK3 CCNG1 USP26 POLE CCNB1 CDK2 A0A8I3PB01 GPR132 CDK1 CDKN1B CCNB3 PLK2 FBXO43 CCNB2 PIM2 MYC ACVR1B A0A8I3MVX6 A0A8I3N1C2 CCNE1 TRIM71 PPP6C CCNO EIF4EBP1 RPS6KB1
PLK3 CACUL1 LATS2 SPDYA CCNJ CCNF CDK6 CCNE2 A0A8I3NZG6 A0A8I3PZN5 LATS1 CCNP CCND1 CCNG2 E2F3 CCNA1 LOC119867150 CCND3 LOC487020 A0A8I3NMS6 LOC102156800 CDK4 USP37

GO term: cell cycle G1/S phase transition
The cell cycle process by which a cell in G1 phase commits to S phase.
Identifier: GO:0044843
Parent terms: is a cell cycle phase transition
Child terms with annotated genes: G1/S transition of mitotic cell cycle (50)
